Menopausal Syndrome
Homo sapiens, Harmonizome dataset DisGeNET Gene-Disease Associations

Link: https://www.disgenet.org/browser/0/1/0/C0025319
Set type: disease
Association: gene-disease associations curated from genetic association studies
Measurement: genetic association by data aggregation from genome-wide association and other genetic association studies

Genes (8):
- AKT1 (AKT serine/threonine kinase 1)
- AKT2 (AKT serine/threonine kinase 2)
- AR (androgen receptor)
- CYP19A1 (cytochrome P450 family 19 subfamily A member 1)
- GNRH1 (gonadotropin releasing hormone 1)
- NPY (neuropeptide Y)
- PTK2B (protein tyrosine kinase 2 beta)
- WRN (WRN RecQ like helicase)
